# ZNF473 (zinc finger protein 473)

Organism: Homo sapiens
Source: ChEA3 tissue library, all tissues
Content: genes co-expressed with the factor in samples of this tissue

Co-expressed genes (300):
ZNF440, ZNF530, RANP4, ZNF879, LRRC71, ZNF606, DPY19L3, CFAP46, MARCHF10, VWA3B, LRRC46, DNAH3, SPATA18, SAXO2, CATSPERD, CFAP45, CFAP70, CFAP100, CCDC17, RSPH1, UBXN10, DNAAF3, C11orf16, GAS2L2, CFAP157,
GLUL, CDHR3, WDR38, TUBB4B, SPAG6, CIBAR2, PLEKHS1, CFAP43, CCDC33, CIMIP1, DRC3, DNAH9, CLXN, NOLC1, ZNF804A, QRFP, CD164L2, CFAP141, DNAH10, CCDC187, DDX4, DNAH2, CR392000.1, TPPP3, TMEM190,
CFAP65, C1orf87, DNAJA4, SNTN, CCDC78, AC213203.1, PLEKHG7, WFDC6, ODAD1, CNGA4, LDLRAD1, TEKT1, FHAD1, ZMYND10, MS4A8, KLF3, FAM216B, CFAP44, FOXJ1, DNAI2, DNAAF1, DCDC2B, SLC25A31, RP11-153M3.1, ODAD3,
ZNF772, CFAP57, AGBL2, TUBA4B, RP11-467J12.4, DNAI1, FRMPD2, DNAH12, DPYD, CROCC2, HDGFL1, APOBEC4, NUP54, CYP2F1, CCDC190, DRC11, DRC1, SPEF1, GARIN5A, DNAH5, RSPH4A, AC004381.6, LRRC23, ROPN1L, SCGB1A1,
TSPAN1, ODAD2, DTHD1, LRRC10B, CFAP52, FAM81B, C11orf97, TEKT2, CFAP126, CYP4B1, ZNF214, TMEM231, SCGB3A1, BUB1, DYDC2, DMRTC2, AK8, RNF224, SPAG17, CCDC146, DOCK1, SNRPGP9, SLC44A4, SLC6A10P, NWD1,
WFDC2, CAPSL, CFAP91, MAJIN, TEKT4, ALDH3B1, GEMIN8P4, CFAP73, TSPAN19, DMRTB1, ZPBP2, SMC1B, TTC21A, CFAP90, PRSS58, CXCL17, SOX30, TAF2, IFT172, DZIP1L, H1-7, ERICH3, SPATA22, RPL18P10, CIMAP3,
DNALI1, CAPS, ILF2, FANK1, ZBBX, SPAG8, TTLL8, FKBP6, ZNF84, ZNF723, FSCB, HYDIN, STOML3, PHF8, VCX3B, TTLL9, SPATA12, CETN2, MAPK15, PRR15, TEX13D, HSPA1L, C18orf63, RIBC2, NHLRC4,
MEIOC, LOC102723475, ANKRD30BP3, CCT2, HOATZ, CFAP184, SHMT1P1, TSKS, CRACDL, DNAH6, MUC15, CFAP276, RAD51AP2, HNRNPF, AK7, AQP5, DRC7, OR7E104P, DNAAF8, TRIM42, BPIFB1, EEF1A1P32, TPD52L3, NSUN4, ST6GALNAC2,
ECT2L, PRR29, TTC29, DUXA, FOXR1, CFAP263, CAPN13, TCP11, CFAP53, HOMER2P1, ODF2, MORN5, SAXO4, RGS22, SMKR1, ZNF541, CCP110, ECRG4, PIERCE1, RP11-402P6.9, TSGA10, CFAP206, VWA3A, MAEL, SPATA31A5,
DNAJA1, KIF19, KIF2C, CCNO, RP11-173A8.2, ATP2C2, TULP3, TPGS2, MSMB, XRCC6, ZNF668, ZCWPW1, SPO11, ARMC3, GSTA2, RSPH10B, ZFP62, CPAP, UNC119B, SPATA31D1, TEX38, CHST9, BUB1B, SERPINB11, CKAP5,
CHCT1, INCA1, CLIC6, SLC22A4, SPATA31F1, TSPYL6, QRFPR, DCAF4L1, URB2, AC130709.1, PHF7, CIMIP2B, SRRM5, CACNG6, PRM1, FNDC8, ODF1, TEX44, NEK10, FAM187A, ARHGAP20, KIF2B, MATR3, CTD-2200P10.1, SPATA31C2,
NSUN7, ACTL7B, RP11-384K6.6, DCAF1, BAIAP2L1, TXNDC2, C7orf57, TTLL10, CEP192, CELF1, DNAH1, ZNF486, AXDND1, RSPH10B2, RNF151, ABCA13, ANKRD66, CCDC40, TBC1D28, DZIP3, DYNLRB2, HMGB4, RBMXL2, SPACA4, SEC14L3
